Organism: Homo sapiens
Source: GenCC gene-disease validity submissions

Genes (1):
- NECTIN4 (nectin cell adhesion molecule 4): moderate (autosomal recessive, Ambry Genetics); definitive (autosomal recessive, G2P) PMID:1646587 PMID:20691405; strong (autosomal recessive, PanelApp Australia) PMID:20691405 PMID:24577405

Disease: ectodermal dysplasia-syndactyly syndrome 1
Identifier: MONDO:0024565
